Organism: Homo sapiens
Source: Harmonizome dataset GeneRIF Biological Term Annotations
Set type: biological term
Association: gene-biological term associations from literature-supported statements describing functions of genes
Measurement: association by literature curation

Genes (658):
KITLG, SH3GL1, CXCR4, PRSS22, STAT3, ICOSLG, GH1, ITGA6, PLCG1, EGF, RAP1GAP, FN1, SCRIB, PRKDC, CDKN2A, PLAUR, CTSK, CAMP, NME1, ODC1, FHL2, DUSP6, CGA, VIP, SYK,
VEGFC, NFE2L2, CYP2E1, FGA, PPP2R5A, RPS6KA3, PTH, CAMKK2, SSTR2, NEWENTRY, TRPM2, CSF3, CD40, RGS3, TYMP, PRKAA1, IL18, F2R, ARHGEF2, HMOX1, DCAF1, ADAM17, F3, GPER1, PLAU,
HFE, IL31, ARRB1, DLG1, DDB1, IL23A, CDCA5, LRP1, PDGFRB, MAPK9, ELK1, TLR4, ACKR3, CGB3, IL10, BCL2, FRS2, SUCNR1, TSC2, KDR, EPAS1, MIR133B, ERBB4, CXCL1, GADD45B,
CDKN1A, MAP3K20, PRKACB, TGFB2, CCL4, MAGI3, DAPK1, SHH, MIR7-2, PRKCB, PAG1, STAT6, DRD2, EGR1, TNFSF11, CCND1, LGALS1, CTTN, SOCS6, HSPB1, ITGB6, DEFB4A, KCNMA1, PROC, SERPINE2,
PRKG2, FSCN1, CSF2, LEPR, PNPLA8, SIGLEC8, CCR1, SOD1, TERT, ECE1, ID1, KIDINS220, TH, ARRB2, MIR708, TFAP2C, ANGPT2, BTC, RAG1, IFI44, CAMK2A, HSPA5, STAT1, PDCD1, EDN1,
MAPK8IP3, C5, ADIPOQ, RAF1, ERBIN, ARHGAP8, ATM, RET, HBB, KRAS, PLEC, CD99, GP1BA, SLC12A4, PPP2R2A, MMP9, GLI1, TRA, IL6, VCAM1, CEBPB, CCN1, COL1A1, GDF2, F2RL1,
MED1, GHRL, AGT, ASAH2, JAK2, DUSP1, CCL3, TLR2, IL1A, PPARG, RASGRP1, MIR155HG, G3BP1, RASSF1, SIAH1, SERPINF1, PRKCH, PRL, AGTR1, DRD1, SPHK1, ERBB2, MAT2B, ARF6, PRKCI,
CCL2, TMPRSS9, CCR7, CNR1, NRAS, IL1B, SMARCA4, PDE4D, SREBF1, FGF7, MAPK8, FCGR3A, EIF4E, PPIB, MMP3, PLD1, GIT1, PEBP1, SMAD3, CXCL2, HNF4A, CREB1, SVIL, PF4, CXCL8,
FOS, SIRT1, AQP3, PTPRE, ADRB2, TGFBR3, HSPA1A, SCGB1A1, MVP, PAQR3, STIP1, EMD, DEFB103B, MUC8, PAK1, IL2, ARG2, TRAPPC4, CD274, PRKCE, RAG2, BMP6, MMP1, BIRC5, ETV4,
RHOA, FGFR1, VAV3, BLNK, HSPA4, ITGA2, MAP3K9, STARD13, PF4V1, PTGIR, CD70, RAPGEF1, METAP2, MUC5B, BCL3, FOXO1, FGF2, UCHL1, FGFR4, PKD2, IFNA1, SHOC2, REN, IFNG, VDR,
JAK1, FLT3, PRDX6, SOCS3, TMSB4X, CFTR, NCKIPSD, CDKN2B, ADRB1, ANXA1, RUNX1, SMAD6, P2RY2, ESR1, SOS1, ALOX12B, CBLB, MIF, ADRA2A, NR1H4, RPSA, CCNA1, RASSF5, KSR1, INS,
L1CAM, PEA15, ARHGEF6, RALA, PRKCZ, ING4, PDCD1LG2, NPC2, GNAO1, CASP3, FSHR, EEF2K, CALD1, CFLAR, PIK3R1, SERPINA12, CDC25C, ITGA2B, HGF, PDGFB, EP300, PTPA, PTK6, CHGA, IGF1,
TNFSF10, MAPK7, MAPK3, TGFBR2, AR, PRKD1, IL9, CAPN2, ARHGEF7, TNFSF15, CALCR, AXL, IL12B, TFR2, CSNK2A1, NF2, OSBP, CHUK, HDGF, TFAP2B, NTN1, ZFP36, IL15, HNRNPK, IL4,
MUC2, HIF1A, IGF1R, PRKAB1, RARA, CCL5, FNDC5, CAV1, OSCAR, PTGS2, MMP14, GJA1, MTOR, IL17RD, NOS1, CCL21, KRT5, SLC9A1, MYL1, SRC, VEGFA, MAP3K3, VTN, MAP2K2, DRD3,
ATR, NRG1, IFITM1, PTEN, CXCL12, THBS2, MMP7, TP53, IRAK3, HDAC6, SGK1, SPP1, MAP2K1, HSP90AA1, RAP1A, CCNE1, CXCL16, XIAP, PTPN11, RHOC, E2F1, MSR1, IL17RA, DUSP16, ACVRL1,
GDF15, EIF4EBP1, MAPT, PCSK9, MAP3K8, PALLD, OSTF1, GDNF, SPINT2, KIT, PTGDR, RASGRF1, BMP4, BMP2, SH2D1B, DMKN, CLEC7A, DUSP5, PRKCD, SST, MAPK1, TNFSF13B, AREG, ADCYAP1, RAC1,
WDR83, FAS, RAN, IER3, F10, BECN1, RETN, CAPN1, GRB2, MUC4, IL22, CDK1, RPS6KA1, CCL15, CLU, LUM, NRP2, SS18, TRIP6, ADORA1, SP1, PPP1R14A, AKT1, PRKCQ, RPS6KB1,
PTPRG, EPHA2, CD151, PIK3CA, IL24, GGT2P, MAP3K11, SHC1, WAS, IQGAP1, ADM2, NFIC, C5AR1, TACSTD2, LAMA1, CSF1, MIR330, TNFSF18, PARG, NGFR, CASR, SH3GL2, ASPH, IL12A, RAPGEF2,
FURIN, ERRFI1, CD38, GSTP1, MAPK11, NISCH, CD244, THBD, TF, CD300LF, C3, PTK2, PDE8A, NF1, HDAC7, TGFB1, MAP2K4, CSNK2A2, TIGAR, CCN2, NOS2, ICAM1, CLEC10A, TNF, SERPINE1,
TSC1, GAB1, CHEK2, BLVRA, DUSP10, MCL1, IRS2, ACAT1, ITGB2, LMNA, ITGA1, ZBTB16, BSG, LEP, CSNK2B, HRAS, PRKCA, CDKN1B, ANP32A, PTK7, LHCGR, ADAP1, STAT5A, CRIM1, KNG1,
FASLG, IL5, ITGB3, MAPK14, ENG, YBX1, GNAI2, MMP13, MUC1, TPM1, MAP3K7, AIMP1, LIF, SPRY4, FPR1, TFPI2, PDGFD, GRN, SPRY1, KMT2A, RUNX2, PLCG2, PSEN2, CDH1, GSK3A,
OCLN, ITGB1, SAA1, PDCD10, ITGA3, PRKACA, IRS4, ICOS, CBL, MC1R, EPOR, HSPB2, MIR210, PROM1, KRT14, HBEGF, NHERF1, CD36, BCL2L1, PKD1, EGFR, CMA1, RSF1, NME2, NFKB1,
LAT2, DUSP4, BRCA1, GSTM1, TIMP2, ETS1, ASB2, APOB, PIK3CG, MIR193B, CLEC2D, ITGA5, PPME1, CRP, CD28, ITGAV, WASL, GAS6, SNCG, NOTCH4, CARD9, PIN1, COPS5, GSK3B, LY96,
IL17A, YWHAE, HAMP, NAMPT, BDKRB2, WASF2, CDH2, CD58, TFAP2A, SKP2, PAK5, SH2B3, FLNA, FCGR3B, SUMO1, TIMP1, IL6R, WFDC2, JUN, CCN4, BAD, BCL2L11, CDH5, PPM1A, RRM2B,
CXCL3, CDC42, EPS8, GIPC1, IL2RA, RBX1, ESRRG, IL7, SPRY2, PPP1R3A, TGFBI, TNFRSF10B, PEBP4, BRAF, GNA14, ADCYAP1R1, LPAR2, EPHB2, CUL4A, ATP7B, DYNC1I1, THBS1, IGFBP7, TCL1A, PTPRC,
LCN2, CREBBP, TWIST1, MYC, CXCR2, MIR7-1, LYN, S100A6, MUC5AC, MMP2, FGFR3, FLT4, PCMT1, FLT1, NCK1, NDRG4, OSM, HMGB1, CD44, TMPRSS11D, ADGRB1, STK26, HTR4, RARB, PTP4A3,
SAT1, TSC22D3, TRPM7, PTN, CSPG4, LAMTOR2, MIR7-3, GAB2

Gene set: erk
